acetylcholine receptor activity
Gallus gallus, Gene Ontology annotations

Combining with an acetylcholine receptor ligand and transmitting the signal from one side of the membrane to the other to initiate a change in cell activity.

Identifier: GO:0015464
Parent terms: is a transmembrane signaling receptor activity; is a postsynaptic neurotransmitter receptor activity
Child terms with annotated genes: G protein-coupled acetylcholine receptor activity (5)
Aspect: molecular function
Evidence codes: IBA biological aspect of ancestor; IEA electronic annotation; ISS sequence or structural similarity

Genes annotated directly (10):
- CHRNB3 (cholinergic receptor nicotinic beta 3 subunit): contributes to, IBA
- CHRNA6 (cholinergic receptor nicotinic alpha 6 subunit): contributes to, IBA
- CHRNA1 (cholinergic receptor nicotinic alpha 1 subunit): contributes to, IBA; IEA
- CHRNA7 (cholinergic receptor nicotinic alpha 7 subunit): enables, ISS PMID:8145738
- CHRNA3 (cholinergic receptor nicotinic alpha 3 subunit): contributes to, IBA | enables, IEA
- CHRNB4 (cholinergic receptor nicotinic beta 4 subunit): enables, IEA
- CHRNA2 (cholinergic receptor nicotinic alpha 2 subunit): contributes to, IBA | enables, IEA
- CHRNA5 (cholinergic receptor nicotinic alpha 5 subunit): contributes to, IBA | enables, IEA
- CHRNA4 (cholinergic receptor nicotinic alpha 4 subunit): contributes to, IBA; IEA | enables, IEA
- CHRNB2 (cholinergic receptor nicotinic beta 2 subunit): enables, IEA

Further genes annotated to more specific terms (5):
- CHRM5 (cholinergic receptor muscarinic 5)
- CHRM3 (cholinergic receptor muscarinic 3)
- CHRM4 (cholinergic receptor muscarinic 4)
- LOC427545 (histamine H3 receptor)
- CHRM2 (cholinergic receptor muscarinic 2)
